Cell type: Epsilon cells
Species: Homo sapiens
Database: PanglaoDB
Organ: Pancreas
Germ layer: Endoderm

Canonical markers (45):
VSTM2L, HMGCS2, SPTSSB, KRT8, FRZB, SLC6A16, BMP4, ADAMTS6, MAB21L4, CORIN, CALCR, SLC7A9, THSD4, OPRK1, SPINK1, COL12A1, AFF3, FAXDC2, TM4SF5, MYO1A, PHGR1, PCSK6, ASGR1, BHMT, VTN,
OLFML3, COL22A1, APOH, GHRLOS, ARX, ELOVL2, S100A6, PTGER4, EYA4, ANXA13, FAM124A, XYLB, NKX2-2, CD109, COX6A2, NPY1R, HRH2, ACSL1, GHRL, ITGA4
